Disease: Oguchi disease-2
Species: Homo sapiens
Database: Alliance of Genome Resources disease annotations
Description: A congenital stationary night blindness characterized by congenital static night blindness, a golden or gray-white discoloration of the fundus that disappears in the dark-adapted state and typically normal function of all other visual functions that has material basis in homozygous mutation in the GRK1 gene on chromosome 13q34.
Identifier: DOID:0110713
Synonyms: congenital stationary night blindness Oguchi type 2; CSNBO2; GRK1-RELATED DISORDERS
Parent terms: is a congenital stationary night blindness; is a autosomal recessive disease
Evidence codes: IAGP association of genotype and phenotype; IEA electronic annotation

Associated genes (1):
- GRK1 (G protein-coupled receptor kinase 1): implicated via orthology, IEA based on Grk1 (Mmu) | implicated, IAGP
